DrugBank Drug Targets
Organism: Homo sapiens
Source: Harmonizome
Sets of proteins targeted by drugs by manual literature curation

GGCX (Anisindione)
ADRB2, BCHE (Terbutaline; A member of the class of phenylethanolamines that is catechol substuted at position 5 by a 2-(tert-butylamino)-1-hydroxyethyl group. (Chemical Entities of Biological Interest Ontology, CHEBI_9449))
CYP2D6, HRH1 (Triprolidine)
ADRA2A, CYP1A1, CYP1A2, CYP2E1 (Dexmedetomidine)
GRIA2 (THIO-ATPA)
MMP12 (2-[(4-fluorophenyl)sulfonylamino]-N-oxo-ethanamide)
IL1B, MAPK14, TNF (SCIO-469)
FGF1, HGF, HS3ST3A1 (O2-Sulfo-Glucuronic Acid)
PDE10A (6,7-DIMETHOXY-4-[(3R)-3-(QUINOXALIN-2-YLOXY)PYRROLIDIN-1-YL]QUINAZOLINE; A pyrrolidinoquinazoline that has formula C22H21N5O3. (Chemical Entities of Biological Interest Ontology, CHEBI_44804))
PRSS3 (4-(Hydroxymethyl)Benzamidine)
IL12B, IL23A (ABT-874)
CLPS, PNLIP (METHOXYUNDECYLPHOSPHINIC ACID)
EPHX2 (N-Cyclohexyl-N'-(4-Iodophenyl)Urea)
PRSS1, PRSS2 (Benzylamine; A primary amine compound having benzyl as the N-substituent. It has been isolated from Moringa oleifera (horseradish tree). (Chemical Entities of Biological Interest Ontology, CHEBI_40538))
HIF1AN (N-(carboxycarbonyl)-D-phenylalanine)
ABCC2, AGTR1 (Eprosartan)
PLAUR (WX-UK1)
MAOA, MAOB (Isocarboxazid)
CYP3A4, TUBB1 (Vindesine)
HRH1, SLCO1A2, SLCO1B1, SLCO1B3, SLCO2B1 (Fexofenadine; A piperidine-based anti-histamine compound. (Chemical Entities of Biological Interest Ontology, CHEBI_5050))
ACTA1 (Reidispongiolide A)
BCHE, CCKBR (Pentagastrin)
KCNJ8, PRKAA1, SLC22A1, SLC22A2 (Phenformin)
PRSS1 (Cyclotheonamide A)
HMOX1 (2-Phenylheme)
GRIN3A (Neramexane)
F2 (1-[(2R)-2-aminobutanoyl]-N-(4-carbamimidoylbenzyl)-L-prolinamide)
F2 (N-(3-chlorobenzyl)-1-(4-methylpentanoyl)-L-prolinamide)
PIM1 (IMIDAZOPYRIDAZIN 1)
CD80, CD86 (Belatacept)
